JA310
Homo sapiens, Probes & Drugs

Targets (4):
- STK26 (serine/threonine kinase 26): cellular pActivity 6.44
- STK24 (serine/threonine kinase 24): inhibitor; biochemical pActivity 7.12; cellular pActivity 6.97
- LIMK1 (LIM domain kinase 1): cellular pActivity 5.43
- LIMK2 (LIM domain kinase 2): cellular pActivity 5.88
